# tumorrelated

Organism: Homo sapiens
Source: Harmonizome dataset GeneRIF Biological Term Annotations
Set type: biological term
Association: gene-biological term associations from literature-supported statements describing functions of genes
Measurement: association by literature curation

Genes (27):
CCNE1, SCGN, CTNNB1, MIR191, MDM4, CXCL8, MMP9, FOXP1, MMP1, CXCL10, PRSS55, MME, DNMT1, IDH1, PIWIL1, AKR1B10, ERBB2, NFE2L2, BCL6, CIBAR1, IRF4, PTEN, MSH2, WT1, ESR1,
BCL2, MMP2
